GO term: RISC-loading complex
Species: Gallus gallus
Database: Gene Ontology annotations
Description: A trimeric protein complex required for the formation of a mature RNA-induced silencing complex (RISC). In humans the complex is composed of the endonuclease Dicer (DICER1), TRBP (TARBP2) and the Argonaute protein Ago2 (EIF2C2/AGO2). Within the complex, Dicer and TRBP are required to process precursor miRNAs (pre-miRNAs) to mature miRNAs and then load them onto Ago2. Ago2 bound to the mature miRNA constitutes the minimal RISC and may subsequently dissociate from Dicer and TRBP. This complex has endoribonuclease activity.
Identifier: GO:0070578
Synonyms: microRNA loading complex; miRLC
Parent terms: is a endoribonuclease complex
Aspect: cellular component
Evidence codes: IBA biological aspect of ancestor; IEA electronic annotation; ISS sequence or structural similarity

Genes annotated directly (2):
- DICER1 (dicer 1, ribonuclease III): part of, IBA; IEA; ISS
- TARBP2 (TARBP2, RISC loading complex RNA binding subunit): part of, IEA; IBA

Genes annotated directly: part of, IEA (4):
AGO1, AGO4, AGO3, AGO2
